Organism: Homo sapiens
Source: Gene Ontology annotations
Aspect: biological process
Evidence codes: IBA biological aspect of ancestor; IC inferred by curator; IDA direct assay; IEA electronic annotation; IMP mutant phenotype; ISS sequence or structural similarity

Genes annotated directly (13):
- APC (APC regulator of Wnt signaling pathway): acts upstream of or within, IMP PMID:17192415
- C15orf62 (chromosome 15 open reading frame 62): involved in, IBA
- CCL21 (C-C motif chemokine ligand 21): involved in, IDA PMID:11242036
- CCR7 (C-C motif chemokine receptor 7): involved in, IC PMID:11242036
- CDC42 (cell division cycle 42): involved in, IDA PMID:11035016
- CDC42EP1 (CDC42 effector protein 1): involved in, IDA PMID:11035016; IBA
- CDC42EP2 (CDC42 effector protein 2): involved in, IDA PMID:11035016; IBA
- CDC42EP3 (CDC42 effector protein 3): involved in, IBA
- CDC42EP4 (CDC42 effector protein 4): involved in, IDA PMID:11035016; IBA
- CDC42EP5 (CDC42 effector protein 5): involved in, IDA PMID:11035016; IBA
- F2RL1 (F2R like trypsin receptor 1): involved in, ISS; IEA
- KIT (KIT proto-oncogene, receptor tyrosine kinase): involved in, IEA
- WASHC1 (WASH complex subunit 1): involved in, IMP PMID:22114305

GO term: positive regulation of pseudopodium assembly
Any process that activates or increases the frequency, rate or extent of the assembly of pseudopodia.
Identifier: GO:0031274
Parent terms: is a regulation of pseudopodium assembly; is a positive regulation of plasma membrane bounded cell projection assembly
Regulates: positively regulates pseudopodium assembly
